RNA-binding protein and cell line: DDX24 K562
Species: Homo sapiens
Database: ENCODE eCLIP, as collected in the RBP Gene Set Collection v1.0
Content: genes whose RNA carries reproducible eCLIP peaks of the protein in the named cell line

Bound RNAs (1878):
AAAS, AARS1, AARSD1, ABCA2, ABCA7, ABCB6, ABCC1, ABCC4, ABCC5, ABCF3, ABHD16A, ABL1, ACAA1, ACACA, ACADVL, ACAP2, ACAP3, ACBD3, ACBD6, ACCS, ACIN1, ACSS2, ACTB, ACTG1, ACTN4,
ADAM10, ADAM17, ADAMTS14, ADAMTSL4, ADAR, ADAT2, ADCY7, ADD1, ADD2, ADGRD1, ADGRV1, AFDN, AFG2A, AFMID, AGAP1, AGAP3, AGAP6, AGK, AGO1, AGO2, AGPS, AGRN, AHCTF1, AHCYL1, AHI1,
AHNAK, AHSA2P, AIMP1, AKAP8L, AKAP9, AKNA, AKR1A1, AKT1, AKT2, ALAS2, ALDH16A1, ALDOC, ALG13, AMH, AMPD2, ANAPC2, ANAPC4, ANAPC5, ANK1, ANKFY1, ANKHD1, ANKHD1-EIF4EBP3, ANKIB1, ANKRD13A, ANKRD13D,
ANKRD17, ANKRD23, ANKRD27, ANKRD28, ANKRD36, ANKRD36B, ANKRD36C, ANKRD39, ANKRD52, ANKS1A, ANLN, ANO10, ANO8, ANO9, ANP32A, ANP32B, ANP32E, ANTXR2, ANXA1, ANXA11, ANXA7, AP1G2, AP2A1, AP2A2, AP2B1,
AP3B1, AP3D1, AP4M1, APBB3, APLP2, AQR, ARAP1, ARAP3, ARF1, ARFGAP1, ARFGAP2, ARFGAP3, ARFGEF1, ARHGAP11B, ARHGAP17, ARHGAP33, ARHGAP4, ARHGAP45, ARHGEF1, ARHGEF10, ARHGEF12, ARHGEF19, ARHGEF2, ARHGEF25, ARHGEF7,
ARID1A, ARID1B, ARID2, ARID4B, ARIH2, ARNT, ARPC4, ARPC4-TTLL3, ARVCF, ASAP1, ASCC3, ASH2L, ASIC4, ASL, ASXL1, ATAD2, ATAD2B, ATAD3A, ATAD3B, ATAD5, ATF2, ATF6, ATF6B, ATG16L2, ATG2A,
ATG4B, ATG7, ATL3, ATM, ATN1, ATP11B, ATP13A1, ATP13A3, ATP1A1, ATP1B3, ATP2A2, ATP2A3, ATP2C1, ATP5F1A, ATP5F1B, ATP6V0A1, ATP6V0A2, ATP6V1B2, ATP6V1G2-DDX39B, ATP7B, ATP8B2, ATP8B3, ATXN2L, AUP1, AXIN1,
B4GALNT4, BABAM1, BAG6, BAHCC1, BAP1, BAZ1B, BAZ2A, BCAS3, BCKDHB, BCL2L2-PABPN1, BCOR, BCR, BDP1, BIRC6, BLTP1, BLTP2, BLTP3A, BMP1, BMP2K, BOP1, BPTF, BRAT1, BRD2, BRD4, BRD8,
BRD9, BRSK1, BRWD1, BSDC1, BTAF1, BTK, BUB1, BUB1B, BUB3, BUD23, C1QTNF12, C20orf96, C21orf58, C22orf39, C2orf42, CA8, CABIN1, CAD, CAMK2G, CAMKK2, CAMTA2, CAP1, CAPN1, CAPN15, CAPN2,
CAPRIN1, CAPZA2, CAPZB, CARS1, CASC3, CASP2, CAT, CBS, CC2D1A, CC2D1B, CCAR1, CCAR2, CCDC136, CCDC18-AS1, CCDC22, CCDC50, CCDC57, CCDC88B, CCDC9, CCHCR1, CCNDBP1, CCNF, CCNL1, CCNL2, CCS,
CD46, CD63, CDAN1, CDC16, CDC23, CDC42BPA, CDC45, CDC73, CDK10, CDK16, CDK5RAP2, CDK5RAP3, CDK9, CDKAL1, CELF1, CELSR2, CENPC, CENPE, CENPF, CENPT, CEP152, CEP250, CEP44, CEP72, CEP85,
CERS2, CERT1, CFH, CHAF1A, CHD1, CHD1L, CHD2, CHD3, CHD4, CHD6, CHD9, CHERP, CHKB-CPT1B, CHTF18, CIC, CIRBP, CIT, CIZ1, CKAP5, CKB, CLASP1, CLASP2, CLASRP, CLCN6, CLCN7,
CLEC16A, CLK2, CLK3, CLPTM1L, CLTC, CMTR1, CNOT1, CNOT3, CNOT6, CNTROB, COG3, COG4, COG5, COG7, COL18A1, COLGALT1, COMT, COP1, COPA, COPB1, COPB2, COPG1, COQ8A, CORO7, CORO7-PAM16,
CPED1, CPNE1, CPNE7, CPSF1, CPSF6, CPT1B, CRELD1, CROCCP2, CRYZL1, CSAD, CSMD1, CSNK1A1, CSNK1D, CSNK1E, CSNK1G2, CSNK2B, CTCFL, CTNNA1, CTNNB1, CTNND1, CTPS1, CTTN, CUL7, CUL9, CUX1,
CWC25, CXXC1, CYC1, CYFIP1, CYTH1, CYTH2, DAP3, DAPK3, DAZAP1, DCAF1, DCAF6, DCAF8, DCP2, DCTN2, DCXR, DDAH2, DDB1, DDR1, DDRGK1, DDX1, DDX11, DDX12B, DDX12P, DDX17, DDX21,
DDX23, DDX24, DDX39A, DDX39B, DDX3X, DDX41, DDX42, DDX46, DDX5, DDX51, DDX55, DDX56, DDX6, DEF8, DENND1A, DENND4B, DENND5A, DENND6B, DEPDC5, DGAT1, DGCR2, DGCR8, DGKD, DGKQ, DGKZ,
DGLUCY, DHX15, DHX30, DHX35, DHX36, DHX38, DHX9, DIAPH3, DIDO1, DIP2A, DIP2B, DIS3, DKC1, DLD, DLG1, DLG5, DMPK, DMTF1, DMTN, DMXL1, DMXL2, DNAAF9, DNAJC10, DNAJC11, DNAJC2,
DNAJC7, DNHD1, DNM1, DNM2, DNMT1, DNMT3B, DOCK2, DOCK6, DOT1L, DPH7, DPP7, DPY19L3, DPY19L4, DSN1, DTL, DUS1L, DUT, DVL1, DVL3, DYNC1H1, DYNC1I2, DYNC1LI2, DYNC2I1, DYNC2I2, E2F4,
E4F1, ECPAS, ECT2, EDC4, EDEM1, EED, EEF2K, EFTUD2, EGFL7, EGFL8, EHBP1, EHBP1L1, EHMT1, EHMT2, EIF2AK1, EIF2B4, EIF2B5, EIF2S3, EIF3A, EIF3B, EIF3G, EIF3K, EIF4ENIF1, EIF4G1, EIF5,
ELOVL5, ELP1, ELP2, ELP5, EMC1, EMC2, EMD, EML2, EML3, EMSY, ENGASE, ENKD1, ENO1, ENO2, ENPP3, ENSA, ENTPD4, ENTPD6, EP400, EPB41, EPHB4, EPHX2, EPRS1, EPS15, ERBIN,
ERCC2, ERGIC3, ESRRB, ESYT1, ESYT2, ETF1, ETFA, EWSR1, EXOC2, EXOC4, EXOSC10, EXT2, EYA3, EZH1, EZH2, EZR, FADS1, FADS3, FAF1, FAM117A, FAM120A, FAM133B, FAM135A, FAM178B, FAM193A,
FAM193B, FAM50A, FAN1, FANCA, FANCD2, FANCI, FARSA, FASN, FASTK, FBH1, FBL, FBRSL1, FBXL20, FBXO11, FBXO44, FBXO9, FCHO1, FCHSD1, FDFT1, FDPS, FDXR, FGFR3, FHIP1B, FHIP2B, FHOD1,
FKBP2, FKBP8, FLII, FLNA, FLNB, FLNC, FLOT1, FLVCR1, FMC1-LUC7L2, FNBP4, FNDC3B, FNIP1, FOXJ3, FPGS, FRYL, FUBP1, FUBP3, FURIN, FUS, FZR1, G3BP1, G6PD, GABBR1, GAK, GALK2,
GALNT12, GALNT2, GANAB, GAPDH, GAPVD1, GART, GAS5, GATA1, GATAD2B, GATD1, GBF1, GCAT, GCN1, GDA, GDI1, GDPD5, GET4, GFPT1, GFUS, GGA1, GGA2, GGA3, GGT7, GIGYF1, GIGYF2,
GIPR, GIT2, GK5, GLB1L2, GLG1, GLMN, GLYR1, GMPPA, GMPR, GNAS, GNL3L, GOLGA1, GOLGA2, GOLGA3, GOLGA8A, GOLGA8B, GON4L, GP1BB, GPAA1, GPAT4, GPBP1L1, GPCPD1, GPI, GPR107, GPS1,
GPX4, GRAMD1A, GRAMD4, GRB10, GRHPR, GRIPAP1, GRK2, GRK6, GRN, GSE1, GSPT1, GSTP1, GTF2H4, GTF2I, GTF3C2, GTPBP2, GTPBP4, GUK1, H1-2, H1-4, HACE1, HAGHL, HAPSTR1, HARS1, HAUS5,
HBS1L, HCFC1, HDAC1, HDAC10, HDAC3, HDAC5, HDAC6, HDAC7, HDGF, HDGFL2, HDLBP, HECTD4, HELZ, HEMK1, HEPH, HERC1, HERC2, HERC2P2, HERC2P3, HERC4, HEXD, HEXIM1, HGS, HIC2, HIPK1,
HIRA, HK2, HLTF, HM13, HMBOX1, HMBS, HMG20B, HMGA1, HMGB2, HMGCR, HMGXB3, HNRNPA1, HNRNPA3, HNRNPA3P6, HNRNPAB, HNRNPD, HNRNPDL, HNRNPH1, HNRNPK, HNRNPL, HNRNPM, HNRNPR, HNRNPU, HNRNPUL1, HNRNPUL2,
HNRNPUL2-BSCL2, HOOK3, HP1BP3, HPS1, HSD17B4, HSF1, HSF4, HSP90AB2P, HSPG2, HTT, HUWE1, HYOU1, IARS1, ICAM5, ICE1, IDUA, IFT172, IGF2BP1, IGF2BP2, IGF2R, IKBKB, IL17RC, ILF2, ILF3, ILRUN,
IMMP2L, IMPDH2, ING3, INPP4A, INPP5B, INPPL1, INTS1, INTS11, INTS3, INTS4, IPO11, IPO5, IPO7, IPO8, IPO9, IQGAP3, IRAK1, IRF3, ISYNA1, ITCH, ITGA2B, ITGA5, ITGAV, ITPR1, ITPR3,
IVNS1ABP, IWS1, IZUMO4, JAG2, JAK2, JMJD7, JMJD7-PLA2G4B, JUP, KANSL3, KAT2A, KBTBD11-OT1, KCNH2, KCTD3, KDM2B, KDM3A, KDM3B, KDM4B, KDM5B, KDM5C, KDM6A, KEL, KHDC4, KHSRP, KIAA0319L, KIDINS220,
KIF11, KIF13A, KIF14, KIF18B, KIF1B, KIF21A, KIF22, KIF23, KIF2A, KIF2C, KIF5A, KIFC1, KIFC2, KIFC3, KLC1, KLC2, KLC4, KLF3, KLHDC4, KLHL17, KMT2A, KMT2B, KMT2C, KMT2D, KMT2E,
KMT5A, KNTC1, KPNA6, KPNB1, KRIT1, KSR1, L3MBTL1, LAMA5, LAMB2, LARP1, LARP4, LARS1, LCAT, LDB1, LDLR, LENG8, LIG1, LIMD1, LIME1, LINC01002, LINC01203, LINC01256, LINC01572, LINC01666, LLGL2,
LMAN2, LMBR1, LMBR1L, LMF2, LMNA, LMNB1, LONP1, LPCAT1, LPCAT4, LPIN1, LPIN3, LRBA, LRCH3, LRCH4, LRIG2, LRP8, LRPPRC, LRRC56, LRRC8D, LSS, LTBP3, LTBP4, LTK, LUC7L, LUC7L2,
LUC7L3, LZTR1, M6PR, MACF1, MACROD1, MAD1L1, MAD2L2, MADD, MAGED2, MAMDC4, MAN2A2, MAN2C1, MAP2K5, MAP2K7, MAP3K4, MAP4, MAP4K2, MAP4K3, MAP4K4, MAPK12, MAPK14, MAPK3, MAPK8IP3, MAPKAPK5, MARCHF6,
MARCHF7, MARF1, MARK3, MARS1, MAST2, MAT2A, MATCAP1, MAX, MAZ, MBD1, MBD3, MBD6, MBOAT2, MBTPS1, MCCC1, MCM3, MCM3AP, MCM4, MCM5, MCM7, MCM8, MCRS1, MCTS2, MDC1, MDK,
MDM4, MDN1, MED12, MED13, MED13L, MED14, MED15, MED16, MED23, MED24, MED25, MED8, MEIOB, MELK, MELTF-AS1, METTL17, METTL3, MFN2, MFSD11, MGAT4B, MGRN1, MIA3, MIB1, MIB2, MICAL1,
MICAL3, MICALL2, MICU1, MIDN, MIGA2, MIIP, MINDY2, MINK1, MIR142HG, MIR210, MIR210HG, MIR3916, MIR6780A, MIR6783, MIR6823, MIR6824, MKI67, MKLN1, MKNK2, MLF2, MLH1, MLLT10, MLLT6, MLXIP, MLXIPL,
MMS19, MMS22L, MNMIP1, MOB1B, MON2, MORC2, MOV10, MPP1, MRE11, MROH1, MRPS10, MRPS5, MSH5, MSH5-SAPCD1, MSI2, MSL3, MTA1, MTA2, MTCH1, MTF2, MTG1, MTHFD1L, MTHFR, MTMR14, MTMR3,
MTOR, MTR, MTSS2, MUC20-OT1, MUS81, MVD, MVK, MXD3, MYB, MYBBP1A, MYC, MYH10, MYLIP, MYO18A, MYO18B, MYO19, MYO1C, MYO1D, MYO9B, MYRF, MYSM1, NAA10, NAA15, NAA25, NADK,
NADSYN1, NAP1L4, NARF, NARF-IT1, NASP, NAT9, NBAS, NBEAL2, NBPF11, NBR1, NCAPD2, NCAPD3, NCAPG2, NCAPH2, NCKAP1, NCLN, NCOR1, NCOR2, NDE1, NDUFB8, NDUFS1, NDUFS2, NDUFS7, NDUFV1, NECAB3,
NECAP2, NEK1, NELFA, NELFB, NELFCD, NEURL4, NFIC, NFRKB, NFXL1, NIBAN1, NIBAN2, NIPBL, NISCH, NKTR, NLRP1, NMD3, NME1-NME2, NME2, NME3, NME4, NMT1, NMU, NOC2L, NOL3, NOL6,
NONO, NOP56, NOP58, NOTUM, NPC1, NPEPPS, NPIPA1, NPIPA6, NPLOC4, NR2C2, NRBP1, NRBP2, NRDC, NSD2, NSD3, NSFL1C, NSMAF, NSMF, NSUN2, NSUN5, NSUN6, NT5DC4, NTRK1, NUMA1, NUP107,
NUP133, NUP153, NUP155, NUP160, NUP188, NUP205, NUP210, NUP214, NUP58, NUP85, NUP93, NUP98, NVL, NXF1, OAZ1, OBSL1, OCIAD1, OCRL, ODF2, OGA, OGT, OPA1, OPLAH, ORC3, ORC4,
OS9, OSBPL7, OTUD5, OXCT1, OXSR1, P3H1, P3H3, PABIR2, PABPC1L, PABPC4, PABPN1, PAN2, PANK4, PARN, PARP1, PARP2, PARP4, PARP6, PATL1, PAXBP1, PAXX, PBX2, PCBP2, PCBP2-OT1, PCCB,
PCED1A, PCID2, PCNT, PCNX3, PCSK4, PCSK6, PCSK9, PCYT2, PDAP1, PDCD11, PDCD6IP, PDE4DIP, PDE4DIPP2, PDE8A, PDHA1, PDIA5, PDLIM7, PDS5B, PDXDC1, PDXDC2P, PDXDC2P-NPIPB14P, PDXK, PFDN6, PFKFB4, PFKL,
PFKP, PGD, PGGHG, PGK1, PHF1, PHF10, PHF12, PHF19, PHF8, PHIP, PHKA1, PHKA2, PHKB, PHPT1, PHRF1, PHTF2, PI4KA, PI4KAP1, PI4KAP2, PIAS2, PICALM, PIDD1, PIEZO1, PIF1, PIK3C2A,
PIK3CB, PIK3CD, PIKFYVE, PILRB, PIM3, PITPNM2, PKD1, PKD1P1, PKD1P3, PKD1P6, PKD1P6-NPIPP1, PKM, PKN1, PKN3, PKP3, PLA2G4B, PLA2G6, PLCB3, PLCD1, PLCG1, PLCXD1, PLD1, PLD3, PLEC, PLEKHB2,
PLEKHG2, PLEKHG4, PLEKHH3, PLEKHM2, PLK1, PLOD1, PLXNA3, PLXNB2, PLXND1, PMM2, PMPCA, PMS2P3, PNCK, PNISR, PNKP, PNN, PNPLA2, PNPT1, POFUT2, POLA1, POLA2, POLD1, POLD2, POLE, POLE2,
POLG, POLR2A, POLR2B, POLR3A, POLR3E, POLRMT, POM121, POM121C, POMGNT1, POMT1, POR, POTEE, PPAN, PPAN-P2RY11, PPFIA1, PPFIA4, PPIG, PPIH, PPIL2, PPIL4, PPM1F, PPM1G, PPME1, PPOX, PPP1CC,
PPP1R12A, PPP1R12B, PPP1R12C, PPP1R13L, PPP2R1A, PPP2R1B, PPP4R1, PPP6R1, PPP6R2, PPP6R3, PPT2, PPT2-EGFL8, PRAME, PRKCA, PRKCB, PRKCSH, PRKD2, PRKDC, PRMT1, PRMT7, PRP4K, PRPF3, PRPF31, PRPF38A, PRPF40A,
PRPF6, PRPF8, PRR14, PRRC2A, PRRC2B, PRRC2C, PRSS21, PSD4, PSMD11, PSMD14, PSMD2, PSMD3, PSME1, PSME4, PSRC1, PTBP1, PTBP3, PTCD3, PTDSS2, PTGES2, PTGES3L-AARSD1, PTK2, PTK2B, PTMA, PTMS,
PTOV1, PTPN12, PTPN23, PTPN7, PTPRF, PTPRS, PTPRVP, PUM1, PVRIG2P, PYCR1, QARS1, QTRT1, R3HDM2, R3HDM4, RAB24, RAB26, RAB3GAP2, RABGAP1L, RABGGTB, RABL6, RAC3, RACGAP1, RAD51B, RAD54L, RAF1,
RALGDS, RANBP10, RANBP9, RANGAP1, RAP1GAP, RAPGEF2, RAPGEF6, RARB, RASA3, RAVER1, RB1, RBBP4, RBBP5, RBL2, RBM10, RBM14, RBM14-RBM4, RBM25, RBM26, RBM28, RBM3, RBM33, RBM39, RBM41, RBM5,
RBM6, RBMX, RBSN, RC3H1, RCCD1, RCL1, RDX, RECQL4, RECQL5, REEP4, RELN, RENBP, RERE, REV1, REX1BD, REXO1, RFC4, RGL2, RGS14, RHBDF1, RHBDL1, RHOBTB3, RHOT2, RHPN1, RIC8A,
RICTOR, RIF1, RING1, RINT1, RIOK1, RIPOR3, RNF10, RNF123, RNF126, RNF213, RNF216, RNF40, RNF44, RNMT, RPA1, RPL10, RPL18, RPL23A, RPL3, RPL35, RPL7A, RPRD1A, RPS12, RPS28, RPS6KB2,
RPS6KC1, RPS8, RRBP1, RREB1, RRM2, RRP1, RSKR, RTEL1, RTEL1-TNFRSF6B, RUSC1, RUSF1, RUVBL2, RXRB, SACM1L, SAFB, SAFB2, SAP25, SAPCD1, SAR1A, SARNP, SARS1, SARS2, SART1, SART3, SBF1,
SBNO1, SBNO2, SCAF1, SCAF4, SCAI, SCAP, SCARB1, SCART1, SCFD1, SCML2, SCRIB, SCYL1, SDHA, SDHAP1, SDHAP2, SDHAP4, SEC16A, SEC24C, SEC24D, SEC31A, SEC31B, SEC61A1, SELENBP1, SEMA4C, SEPTIN2,
SEPTIN5, SEPTIN8, SEPTIN9, SERGEF, SERHL2, SET, SETD1A, SETD2, SETD5, SF1, SF3A1, SF3A2, SF3A3, SF3B1, SF3B2, SF3B3, SFI1, SFMBT2, SFPQ, SFXN1, SGSM2, SGSM3, SGTA, SH2B1, SH3GL1,
SH3GLB2, SHC1, SHMT2, SHPRH, SHTN1, SIDT2, SIK3, SIN3B, SIRAL2, SKI, SKIC2, SKIC3, SLC11A2, SLC12A4, SLC12A7, SLC20A1, SLC25A1, SLC25A39, SLC26A6, SLC29A1, SLC29A2, SLC35E2B, SLC37A3, SLC38A1, SLC38A10,
SLC38A2, SLC38A5, SLC39A7, SLC3A2, SLC43A3, SLC44A5, SLC4A2, SLC6A6, SLC6A8, SLC71A1, SLC75A1, SLC7A5P2, SMARCA4, SMARCC1, SMARCC2, SMC4, SMC5, SMCHD1, SMG1, SMG1P1, SMG5, SMG9, SMPD4, SMPD4BP, SMTN,
SNAPC3, SND1, SNORD101, SNORD24, SNORD42A, SNORD42B, SNORD43, SNORD46, SNORD70, SNRNP200, SNRNP70, SNX1, SNX29, SNX5, SNX9, SP140L, SPAG5, SPAG9, SPATS2, SPEN, SPG11, SPG7, SPPL2B, SPTA1, SPTB,
SRBD1, SRCAP, SREBF1, SREBF2, SRP54, SRP68, SRPK1, SRPRA, SRRM1, SRRM2, SRRT, SRSF11, SRSF5, SRSF6, SS18L1, SSBP3, SSBP4, SSRP1, ST3GAL2, ST6GALNAC1, STAG2, STAG3L2, STAG3L5P, STAG3L5P-PVRIG2P-PILRB, STARD3,
STARD9, STAT2, STAT3, STAT5A, STAT5B, STAT6, STIL, STK11, STK25, STMN3, STRIP1, STRIP2, STRN4, STT3A, STX2, STX3, STX4, STX5, STX7, STXBP2, STXBP3, STXBP4, STXBP5, SUGP2, SUN1,
SUN2, SUPT5H, SUSD1, SUZ12, SYCP2L, SYMPK, SYNCRIP, SYNGAP1, SYVN1, SZT2, TACC3, TAF1, TAF15, TAF1C, TAF1D, TAL1, TAOK2, TARBP1, TBC1D15, TBC1D5, TBC1D9B, TBCD, TBCK, TBL1XR1, TBX1,
TCERG1, TCF12, TCF25, TCF3, TCF4, TCIRG1, TCOF1, TEC, TELO2, TENT4A, TEP1, TET3, TEX22, TFR2, TFRC, THAP9-AS1, THOC1, THOC2, THOC6, THOP1, THRAP3, TIA1, TIAL1, TICRR, TIMELESS,
TIMM23B, TIMM23B-AGAP6, TJP2, TLE2, TLE3, TLE5, TLK1, TLN1, TM9SF3, TM9SF4, TMC6, TMEM131L, TMEM135, TMEM209, TMEM214, TMEM245, TMEM259, TMEM41B, TMEM44, TMEM50B, TMEM63A, TMEM94, TMF1, TMUB1, TNFRSF10B,
TNIP1, TNK2, TNKS, TNPO1, TNPO2, TNPO3, TNRC18, TNRC6A, TNRC6B, TOMM40, TONSL, TOP1, TOP1MT, TOP2A, TOP2B, TOP3B, TOPBP1, TP53BP2, TPCN1, TPGS2, TPM2, TPR, TPTEP2-CSNK1E, TPX2, TRA2A,
TRA2B, TRABD, TRAF7, TRAK1, TRAP1, TRAPPC10, TRAPPC8, TRIM27, TRIM28, TRIM44, TRIM52-AS1, TRIP10, TRIP6, TRMT1, TRMT11, TRMT2A, TRNAU1AP, TROAP, TRPC4AP, TRPM4, TRPM7, TRRAP, TSC2, TTC14, TTC17,
TTC3, TTF2, TTLL3, TTYH3, TUBB4B, TUBGCP6, TUFM, TUSC3, TUT4, TXLNA, TXNIP, TXNRD2, TYK2, TYRO3, U2AF2, U2SURP, UBA1, UBA2, UBA6, UBAC1, UBAP2, UBAP2L, UBE2D3, UBE3C, UBE4B,
UBN1, UBN2, UBP1, UBR1, UBR2, UBR3, UBR4, UBR5, UCHL5, UCKL1, UFD1, UHMK1, ULK1, ULK3, UNC13D, UNC45A, UPF1, UQCC1, UQCRC1, UQCRC2, URB1, UROD, UROS, USF2, USP10,
USP14, USP15, USP16, USP20, USP24, USP32, USP34, USP36, USP48, USP9X, UTP14A, UTP6, UVRAG, UVSSA, VARS1, VARS2, VCL, VDAC3, VEGFA, VPS13A, VPS13B, VPS13C, VPS13D, VPS16, VPS28,
VPS33B, VPS41, VPS52, VPS53, VPS8, VWDE, WAPL, WASF2, WASH2P, WASH3P, WASH7P, WASHC1, WDR1, WDR11, WDR26, WDR27, WDR4, WDR45, WDR46, WDR59, WDR62, WDR70, WDR76, WDTC1, WEE1,
WIPI2, WRN, WSB1, WWP1, WWP2, XAB2, XPC, XPO1, XPO5, XPO6, XPO7, XPOT, XPR1, XRN1, XYLB, YARS1, YEATS2, YIF1B, YLPM1, YME1L1, YY1-DT, ZBED6, ZBTB17, ZC3H11A, ZC3H18,
ZDHHC8, ZFC3H1, ZFYVE28, ZGPAT, ZKSCAN8, ZMIZ1, ZMIZ2, ZMYM2, ZMYM3, ZMYND8, ZNF121, ZNF207, ZNF316, ZNF451, ZNF496, ZNF512, ZNF514, ZNF598, ZNF609, ZNF638, ZNF692, ZNF706, ZNF731P, ZNF767P, ZRANB2,
ZSWIM8, ZWINT, ZZEF1
